Organism: Mus musculus
Source: miEAA, miRTarBase mature

microRNAs (13):
- mmu-miR-10a-5p
- mmu-miR-10b-5p
- mmu-miR-1195
- mmu-miR-1199-5p
- mmu-miR-142a-5p
- mmu-miR-3089-5p
- mmu-miR-339-5p
- mmu-miR-340-5p
- mmu-miR-5135
- mmu-miR-665-3p
- mmu-miR-706
- mmu-miR-709
- mmu-miR-876-5p

microRNA set: Smtnl2
